# Sorafenib

Organism: Homo sapiens
Source: KEA3, KinomeScan library
Content: kinases bound by a drug in KINOMEscan assays

Kinases bound (106):
- ABL1 (ABL proto-oncogene 1, non-receptor tyrosine kinase)
- ABL2 (ABL proto-oncogene 2, non-receptor tyrosine kinase)
- AMPK
- AURKB (aurora kinase B)
- AXL (AXL receptor tyrosine kinase)
- BLK (BLK proto-oncogene, Src family tyrosine kinase)
- BRAF (B-Raf proto-oncogene, serine/threonine kinase)
- CDK14 (cyclin dependent kinase 14)
- CDK15 (cyclin dependent kinase 15)
- CDK17 (cyclin dependent kinase 17)
- CDK19 (cyclin dependent kinase 19)
- CDK2 (cyclin dependent kinase 2)
- CDK5 (cyclin dependent kinase 5)
- CDK7 (cyclin dependent kinase 7)
- CDK8 (cyclin dependent kinase 8)
- CDKL2 (cyclin dependent kinase like 2)
- CDKL3 (cyclin dependent kinase like 3)
- CIT (citron rho-interacting serine/threonine kinase)
- CLK1 (CDC like kinase 1)
- CSF1R (colony stimulating factor 1 receptor)
- DDR1 (discoidin domain receptor tyrosine kinase 1)
- DDR2 (discoidin domain receptor tyrosine kinase 2)
- EGFR (epidermal growth factor receptor)
- EPHA1 (EPH receptor A1)
- EPHA2 (EPH receptor A2)
- EPHA3 (EPH receptor A3)
- EPHA4 (EPH receptor A4)
- EPHA5 (EPH receptor A5)
- EPHA6 (EPH receptor A6)
- EPHA7 (EPH receptor A7)
- EPHA8 (EPH receptor A8)
- EPHB1 (EPH receptor B1)
- EPHB2 (EPH receptor B2)
- EPHB4 (EPH receptor B4)
- EPHB6 (EPH receptor B6)
- FGFR1 (fibroblast growth factor receptor 1)
- FGFR2 (fibroblast growth factor receptor 2)
- FGFR3 (fibroblast growth factor receptor 3)
- FLT3 (fms related receptor tyrosine kinase 3)
- FLT4 (fms related receptor tyrosine kinase 4)
- FRK (fyn related Src family tyrosine kinase)
- FYN (FYN proto-oncogene, Src family tyrosine kinase)
- HCK (HCK proto-oncogene, Src family tyrosine kinase)
- HIPK1 (homeodomain interacting protein kinase 1)
- HIPK2 (homeodomain interacting protein kinase 2)
- HIPK3 (homeodomain interacting protein kinase 3)
- HIPK4 (homeodomain interacting protein kinase 4)
- JAK1 (Janus kinase 1)
- KIT (KIT proto-oncogene, receptor tyrosine kinase)
- KPCD1
- LCK (LCK proto-oncogene, Src family tyrosine kinase)
- LIMK1 (LIM domain kinase 1)
- LYN (LYN proto-oncogene, Src family tyrosine kinase)
- M4K1
- MAK (male germ cell associated kinase)
- MAP3K19 (mitogen-activated protein kinase kinase kinase 19)
- MAP3K20 (mitogen-activated protein kinase kinase kinase 20)
- MAP3K7 (mitogen-activated protein kinase kinase kinase 7)
- MAP4K4 (mitogen-activated protein kinase kinase kinase kinase 4)
- MAP4K5 (mitogen-activated protein kinase kinase kinase kinase 5)
- MAPK15 (mitogen-activated protein kinase 15)
- MERTK (MER proto-oncogene, tyrosine kinase)
- MINK1 (misshapen like kinase 1)
- MK09
- MK11
- MK13
- MK14
- MKNK1 (MAPK interacting serine/threonine kinase 1)
- MKNK2 (MAPK interacting serine/threonine kinase 2)
- MLCK
- MP2K5
- MUSK (muscle associated receptor tyrosine kinase)
- MYLK2 (myosin light chain kinase 2)
- MYO3B (myosin IIIB)
- NLK (nemo like kinase)
- NTRK1 (neurotrophic receptor tyrosine kinase 1)
- NTRK2 (neurotrophic receptor tyrosine kinase 2)
- NTRK3 (neurotrophic receptor tyrosine kinase 3)
- PAK3 (p21 (RAC1) activated kinase 3)
- PFCDPK1
- PGFRA
- PGFRB
- PLK4 (polo like kinase 4)
- RAF1 (Raf-1 proto-oncogene, serine/threonine kinase)
- RET (ret proto-oncogene)
- RIPK2 (receptor interacting serine/threonine kinase 2)
- RPS6KA6 (ribosomal protein S6 kinase A6)
- SLK (STE20 like kinase)
- SRC (SRC proto-oncogene, non-receptor tyrosine kinase)
- STK10 (serine/threonine kinase 10)
- STK17A (serine/threonine kinase 17a)
- STK33 (serine/threonine kinase 33)
- STK35 (serine/threonine kinase 35)
- STK36 (serine/threonine kinase 36)
- TAOK1 (TAO kinase 1)
- TAOK2 (TAO kinase 2)
- TAOK3 (TAO kinase 3)
- TEK (TEK receptor tyrosine kinase)
- TGFBR2 (transforming growth factor beta receptor 2)
- TIE1 (tyrosine kinase with immunoglobulin like and EGF like domains 1)
- TNIK (TRAF2 and NCK interacting kinase)
- TNK1 (tyrosine kinase non receptor 1)
- TNNI3K (TNNI3 interacting kinase)
- TTK (TTK protein kinase)
- VGFR1
- VGFR2
